Gene list: osmotic stress response variant WBPhenotype:0001725
Species: Caenorhabditis elegans
Database: WormEnrichr library Phenotypes WormBase 2018
Set type: genes associated with a phenotype

Genes (10):
- glr-1 (Glutamate receptor 1)
- osm-11 (Notch ligand osm-11)
- unc-63 (Acetylcholine receptor subunit alpha-type unc-63)
- elt-3 (Transcription factor elt-3)
- rab-5 (small monomeric GTPase)
- gck-3 (Germinal center kinase 3)
- acs-3 (Long-chain-fatty-acid--CoA ligase)
- aqp-8 (Aquaporin-9)
- dyn-1 (Dynamin)
- daf-2 (Insulin-like receptor subunit beta;Protein kinase domain-containing protein;receptor protein-tyrosine kinase)
